MAP kinase kinase kinase activity (GO:0004709)
Caenorhabditis elegans, WormEnrichr library GO Molecular Function 2018

Set type: genes annotated to a Gene Ontology molecular function

Genes (35):
- flor-1 (Protein kinase domain-containing protein)
- nsy-1 (Mitogen-activated protein kinase kinase kinase nsy-1;mitogen-activated protein kinase kinase kinase)
- egl-15 (Myoblast growth factor receptor egl-15;receptor protein-tyrosine kinase)
- Y50D4B.6 (receptor protein-tyrosine kinase)
- F11E6.8 (Protein kinase domain-containing protein;Serine-threonine/tyrosine-protein kinase catalytic domain-containing protein)
- R09D1.13 (Protein kinase domain-containing protein)
- ver-4 (Tyrosine-protein kinase receptor ver-4)
- W04G5.10 (receptor protein-tyrosine kinase)
- W03A5.1 (Protein kinase domain-containing protein)
- cam-1 (Tyrosine-protein kinase receptor cam-1)
- ver-1 (Protein ver-1)
- daf-2 (Insulin-like receptor subunit beta;Protein kinase domain-containing protein;receptor protein-tyrosine kinase)
- let-23 (Receptor tyrosine-protein kinase let-23;receptor protein-tyrosine kinase)
- mes-1 (Protein mes-1)
- kin-18 (Serine/threonine-protein kinase SULU)
- kin-15 (Receptor-like tyrosine-protein kinase kin-15;receptor protein-tyrosine kinase)
- F59F5.3 (Protein kinase domain-containing protein)
- old-2 (receptor protein-tyrosine kinase)
- R09D1.12 (Protein kinase domain-containing protein)
- F09G2.1 (Protein kinase domain-containing protein)
- old-1 (Tyrosine-protein kinase receptor old-1)
- mom-4 (Mitogen-activated protein kinase kinase kinase mom-4)
- kin-9 (Protein kinase domain-containing protein)
- ver-3 (Tyrosine-protein kinase receptor ver-3)
- kin-16 (Receptor-like tyrosine-protein kinase kin-16)
- vab-1 (Ephrin receptor 1)
- svh-2 (Tyrosine-protein kinase receptor svh-2)
- kin-30 (Protein kinase domain-containing protein)
- scd-2 (ALK tyrosine kinase receptor homolog scd-2)
- lin-18 (Inactive tyrosine-protein kinase RYK)
- B0198.3 (Protein kinase domain-containing protein)
- kin-23 (pseudo)
- kin-36 (Protein kinase domain-containing protein)
- F09A5.2 (Putative tyrosine-protein kinase F09A5.2)
- B0252.1 (Protein kinase domain-containing protein)
